GO term: regulation of interleukin-12 production
Species: Rattus norvegicus
Database: Gene Ontology annotations
Description: Any process that modulates the frequency, rate, or extent of interleukin-12 production.
Identifier: GO:0032655
Synonyms: regulation of IL-12 production
Parent terms: is a regulation of cytokine production
Regulates: regulates interleukin-12 production
Child terms with annotated genes: negative regulation of interleukin-12 production (19); positive regulation of interleukin-12 production (48)
Aspect: biological process
Evidence codes: IEA electronic annotation; ISO sequence orthology

Genes annotated directly (3):
- Foxp1 (forkhead box P1): involved in, IEA; ISO
- Cd47 (Cd47 molecule): involved in, ISO
- Mast2 (microtubule associated serine/threonine kinase 2): involved in, ISO

Further genes annotated to more specific terms (64):
- Acp5 (acid phosphatase 5, tartrate resistant)
- Ager (advanced glycosylation end product-specific receptor)
- Arrb2 (arrestin, beta 2)
- C1qbp (complement C1q binding protein)
- Ccl19 (C-C motif chemokine ligand 19)
- Ccr7 (C-C motif chemokine receptor 7)
- Cd36 (CD36 molecule)
- Cd36l1 (CD36 molecule like 1)
- Cd40 (CD40 molecule)
- Cd40lg (CD40 ligand)
- Clec7a (C-type lectin domain containing 7A)
- Cmklr1 (chemerin chemokine-like receptor 1)
- Defb25 (defensin beta 25)
- Flt3 (Fms related receptor tyrosine kinase 3)
- Hmgb1 (high mobility group box 1)
- Hspd1 (heat shock protein family D (Hsp60) member 1)
- Ido1 (indoleamine 2,3-dioxygenase 1)
- Ifng (interferon gamma)
- Il10 (interleukin 10)
- Il12b (interleukin 12B)
- Il16 (interleukin 16)
- Il17a (interleukin 17A)
- Il23a (interleukin 23 subunit alpha)
- Il23r (interleukin 23 receptor)
- Irak3 (interleukin-1 receptor-associated kinase 3)
- Irf1 (interferon regulatory factor 1)
- Irf5 (interferon regulatory factor 5)
- Irf8 (interferon regulatory factor 8)
- Isl1 (ISL LIM homeobox 1)
- Jak3 (Janus kinase 3)
- Laptm5 (lysosomal protein transmembrane 5)
- Lep (leptin)
- Lgals5 (galectin 5)
- Lilra5 (leukocyte immunoglobulin like receptor A5)
- LOC134486712 (platelet glycoprotein 4-like)
- Ltb (lymphotoxin beta)
- Mapk11 (mitogen-activated protein kinase 11)
- Mapk14 (mitogen activated protein kinase 14)
- Mdk (midkine)
- Mefv (MEFV innate immunity regulator, pyrin)
- Mir21 (microRNA 21)
- Nfkb1 (nuclear factor kappa B subunit 1)
- Nlrc3 (NLR family, CARD domain containing 3)
- Nod2 (nucleotide-binding oligomerization domain containing 2)
- Pibf1 (progesterone immunomodulatory binding factor 1)
- Plcb1 (phospholipase C beta 1)
- Plcg2 (phospholipase C, gamma 2)
- Rel (REL proto-oncogene, NF-kB subunit)
- Rela (RELA proto-oncogene, NF-kB subunit)
- RT1-M3-1 (RT1 class Ib, locus M3, gene 1)
- Scimp (SLP adaptor and CSK interacting membrane protein)
- Slamf1 (signaling lymphocytic activation molecule family member 1)
- Syk (spleen associated tyrosine kinase)
- Thbs1 (thrombospondin 1)
- Tigit (T cell immunoreceptor with Ig and ITIM domains)
- Tirap (TIR domain containing adaptor protein)
- Tlr2 (toll-like receptor 2)
- Tlr3 (toll-like receptor 3)
- Tlr4 (toll-like receptor 4)
- Tlr9 (toll-like receptor 9)
- Tnfsf4 (TNF superfamily member 4)
- Tnfsf9 (TNF superfamily member 9)
- Traf6 (TNF receptor associated factor 6)
- Unc93b1 (unc-93B1 regulator of TLR signaling)
